# MYOPATHY, MYOFIBRILLAR, DESMIN-RELATED

Organism: Homo sapiens
Source: DisGeNET, all sources
Class: Disease or Syndrome

Score 0.3 or more (1):
DES

Score 0.1 to 0.3 (1):
- LDB3 (LIM domain binding 3)

Score below 0.1, mostly text-mined (18):
- CRYAB (crystallin alpha B)
- ALB (albumin)
- AOC2 (amine oxidase copper containing 2)
- ATF2 (activating transcription factor 2)
- SARDH (sarcosine dehydrogenase)
- GFAP (glial fibrillary acidic protein)
- HSPB1 (heat shock protein family B (small) member 1)
- HSPB2 (heat shock protein family B (small) member 2)
- KCNQ1 (potassium voltage-gated channel subfamily Q member 1)
- MTM1 (myotubularin 1)
- KLK7 (kallikrein related peptidase 7)
- SDHB (succinate dehydrogenase complex iron sulfur subunit B)
- SORD (sorbitol dehydrogenase)
- UBB (ubiquitin B)
- VDAC1 (voltage dependent anion channel 1)
- AOC3 (amine oxidase copper containing 3)
- HSPB3 (heat shock protein family B (small) member 3)
- SDS (serine dehydratase)

UMLS: C1832370
